# Mast cell, Lung, Lung Adenocarcinoma

Organism: Homo sapiens
Source: CellMarker 2.0
Tissue: Lung
Condition: Lung Adenocarcinoma

Marker genes (8):
- CLU (clusterin): experiment (PMID 33144684)
- CPA3 (carboxypeptidase A3): experiment (PMID 34663877)
- CPA33: experiment (PMID 33144684)
- GATA2 (GATA binding protein 2): experiment (PMID 34663877)
- KIT (KIT proto-oncogene, receptor tyrosine kinase): experiment (PMID 34663877)
- MS4A2 (membrane spanning 4-domains A2): experiment (PMID 33144684)
- TPSAB1 (tryptase alpha/beta 1): experiment (PMID 33144684)
- TPSB2 (tryptase beta 2): experiment (PMID 33144684)

Cell Ontology: CL:0000097
Papers: Single-cell RNA sequencing reveals heterogeneous tumor and immune cell populations in early-stage lung adenocarcinomas harboring EGFR mutations. Oncogene 2020 (PMID 33144684) | Single-cell RNA sequencing reveals distinct tumor microenvironmental patterns in lung adenocarcinoma. Oncogene 2021 (PMID 34663877)
